Organism: Homo sapiens
Source: Harmonizome dataset HMDB Metabolites of Enzymes
Set type: metabolite
Association: protein-metabolite associations by manual literature curation
Measurement: association by literature curation

Genes (34):
P4HB, APOA1, APOB, CD36, CETP, LPL, PLB1, MOGAT3, CES1, MTTP, PNPLA4, APOA4, LIPA, APOC3, CPT2, PNPLA3, CEL, MOGAT2, APOE, CPT1A, LIPC, CPT1B, DGAT2, PNLIP, MGLL,
PNLIPRP2, MOGAT1, SLC27A1, DGAT1, LIPE, APOA5, LIPG, PNLIPRP1, LIPF

Set: TG(20:2n6/20:2n6/22:5(7Z,10Z,13Z,16Z,19Z))
Link: http://www.hmdb.ca/metabolites/HMDB53495
